Compound: dosulepin
Species: Homo sapiens
Database: Probes & Drugs

Targets (8):
- CHRM1 (cholinergic receptor muscarinic 1): antagonist; biochemical pActivity 7.74
- CHRM2 (cholinergic receptor muscarinic 2): antagonist; biochemical pActivity 6.96
- CHRM3 (cholinergic receptor muscarinic 3): antagonist; biochemical pActivity 7.42
- CHRM4 (cholinergic receptor muscarinic 4): antagonist; biochemical pActivity 7.21
- CHRM5 (cholinergic receptor muscarinic 5): antagonist; biochemical pActivity 7.04
- HRH1 (histamine receptor H1): antagonist; biochemical pActivity 8.4
- SLC6A2 (solute carrier family 6 member 2): inhibitor; biochemical pActivity 7.34
- SLC6A4 (solute carrier family 6 member 4): inhibitor; biochemical pActivity 8.07
